Organism: Bos taurus
Source: Gene Ontology annotations
Aspect: cellular component
Evidence codes: IEA electronic annotation

Genes annotated directly (1):
- APOE (apolipoprotein E): part of, IEA

Further genes annotated to more specific terms (15):
- APOA1 (apolipoprotein A1)
- APOA2 (apolipoprotein A2)
- APOA4 (apolipoprotein A4)
- APOA5 (apolipoprotein A5)
- APOB (apolipoprotein B)
- APOC2 (apolipoprotein C2)
- APOC3 (apolipoprotein C3)
- APOC4 (apolipoprotein C4)
- APOH (apolipoprotein H)
- CLU (clusterin)
- LOC104968478 (serum amyloid A protein)
- PCYOX1 (prenylcysteine oxidase 1)
- PLA2G7 (phospholipase A2 group VII)
- SAA2 (serum amyloid A2)
- SAA3 (serum amyloid A 3)

GO term: lipoprotein particle
A spherical particle containing non-covalently associated proteins and lipids. Examples are plasma lipoprotein particles which transport lipids in the blood or lymph.
Identifier: GO:1990777
Parent terms: is a protein-lipid complex
Child terms with annotated genes: plasma lipoprotein particle (16)
